HuGE Navigator Gene-Phenotype Associations
Organism: Homo sapiens
Source: Harmonizome
Gene-phenotype associations extracted from published GWAS by automated text-mining

Moraxellaceae Infections: TLR4
Out-of-Hospital Cardiac Arrest: APOE
Pleasure: CD36, MC3R
Genital Diseases, Male: AR, INSL3, SF1, SRD5A2
Carotid Body Tumor: SDHB, SDHC, SDHD
Epidermolysis Bullosa Simplex: KRT14, KRT5
Mitochondrial Encephalomyopathies: MT-TK, MT-TL1, MT-TR, MT-TE, TRNL, TYMP
Median Neuropathy: ALAD
Hemangioma, Cavernous, Central Nervous System: CCM2, HLA-A, HLA-B, HLA-DRB1, KRIT1
Giant Cell Tumors: TSC1, TSC2
Cadmium Poisoning: ESR1, MT1A, MT2A
Hypophosphatemic Rickets, X-Linked Dominant: VDR
  A metal metabolism disorder that results from the inactivation of hormone-like substances (phosphatonins) that promote phosphate excretion which has_material_basis_in a X-linked mutation in the PHEX gene. (Human Disease Ontology, DOID_0050445)
Crigler-Najjar Syndrome: UGT1A1
  A bilirubin metabolic disorder that involves a build up of bilirubin as bilirubin is not being broken down as a result of a lack or deficiency of the enzyme uridine diphosphate glycosyltransferase (UGT). (Human Disease Ontology, DOID_3803)
Sleep Bruxism: HTR1A, HTR2A, HTR2C, SLC6A4
Laryngeal Diseases: CCND1
Encephalitis, Herpes Simplex: APOE, HLA-A, HLA-B, HLA-DRB1, MBL2
Epilepsy, Tonic-Clonic: ACP1, CYP1A2, CYP2D6, GABRG2, HP, INHA
Smoke Inhalation Injury: SERPINA1
Giant Cell Tumor of Bone: TP53
  A bone tumor composed of cellular spindle-cell stroma containing scattered multinucleated giant cells resembling osteoclasts. (Human Phenotype Ontology, HP_0011847)
Epilepsy, Reflex: ALDH5A1, GRM4, TRPC4
Fungemia: TLR4, TNF
Arthritis, Gouty: NLRP3, SLC2A9, TLR4
Field Dependence-Independence: CHRNA4, RELN
Rheumatoid Vasculitis: HLA-B, HLA-C, HLA-DRB5
Hyperostosis, Diffuse Idiopathic Skeletal: COL6A1, HLA-B
Immune Complex Diseases: CR1
Labor Pain: ADRB2, GCH1, OPRM1
Nuchal Cord: ABCB1, TNF
  A complication of pregnancy and delivery in which the umbilical cord wraps around the fetal neck once or multiple times. (Human Phenotype Ontology, HP_0012498)
Upper Extremity Deformities, Congenital: TBX5
Gallbladder Diseases: ABCB4, APOB, APOE, IL10, UGT1A1
